# hypertrophic cardiomyopathy 14

Organism: Xenopus tropicalis
Source: Alliance of Genome Resources disease annotations
Evidence codes: IEA electronic annotation

A familial hypertrophic cardiomyopathy that has material basis in mutation in the MYH6 gene.

Associated genes (1):
- LOC100485637 (myosin-7): implicated via orthology, IEA based on MYH6 (Hsa), Myh6 (Mmu), Myh6 (Rno)

Identifier: DOID:0110320
Synonyms: cardiomyopathy familial hypertrophic 14; CMH14
Parent terms: is a familial hypertrophic cardiomyopathy
